Organism: Mus musculus
Source: CellMarker 2.0
Tissue: Liver
Condition: Liver Cancer

Marker genes (4):
- Alb (albumin): experiment (PMID 32424153)
- Aldob (aldolase B, fructose-bisphosphate): experiment (PMID 32424153)
- Hnf4a (hepatic nuclear factor 4, alpha): experiment (PMID 32424153)
- Otc (ornithine transcarbamylase): experiment (PMID 32424153)

Cell type: Hepatocyte, Liver, Liver Cancer
Cell Ontology: CL:0000182
Papers: TFEB regulates murine liver cell fate during development and regeneration. Nature communications 2020 (PMID 32424153)
